# telomeric loop disassembly (GO:0090657)

Organism: Homo sapiens
Source: miEAA, GO Annotations indirect mature

microRNAs (47):
hsa-miR-548h-3p, hsa-miR-548z, hsa-miR-1295b-5p, hsa-miR-4257, hsa-miR-548t-3p, hsa-miR-6769a-5p, hsa-miR-6075, hsa-miR-1277-5p, hsa-miR-4701-3p, hsa-miR-4651, hsa-miR-6768-3p, hsa-miR-765, hsa-miR-1910-3p, hsa-miR-548d-3p, hsa-miR-615-3p, hsa-miR-223-5p, hsa-miR-6867-5p, hsa-miR-548aa, hsa-miR-6858-5p, hsa-miR-6746-3p, hsa-miR-6748-5p, hsa-miR-6736-5p, hsa-miR-1912-3p, hsa-miR-548ap-3p, hsa-miR-4514,
hsa-miR-548an, hsa-miR-6769b-5p, hsa-miR-511-3p, hsa-miR-190a-3p, hsa-miR-5011-5p, hsa-miR-1262, hsa-miR-4692, hsa-miR-6134, hsa-miR-3150b-3p, hsa-miR-4710, hsa-miR-574-5p, hsa-miR-4784, hsa-miR-4689, hsa-miR-4484, hsa-miR-5580-3p, hsa-miR-4645-5p, hsa-miR-4673, hsa-miR-548ac, hsa-miR-548bb-3p, hsa-miR-127-3p, hsa-miR-6511a-5p, hsa-miR-410-3p
